Organism: Homo sapiens
Source: DisGeNET, curated associations
Class: Disease or Syndrome; Congenital Abnormality

Associated genes (5):
- COL1A1 (collagen type I alpha 1 chain): score 0.89; CTD, GENOMICS_ENGLAND, ORPHANET, UNIPROT; 38 papers
- COL1A2 (collagen type I alpha 2 chain): score 0.66; CTD, GENOMICS_ENGLAND, ORPHANET, UNIPROT; 16 papers
- CRTAP (cartilage associated protein): score 0.31; ORPHANET; 1 papers
- P3H1 (prolyl 3-hydroxylase 1): score 0.31; ORPHANET; 1 papers
- PPIB (peptidylprolyl isomerase B): score 0.30; ORPHANET; 1 papers

Disease: Osteogenesis imperfecta, dominant perinatal lethal
UMLS: C0268358
